microRNA set: GO0006000 fructose metabolic process
Species: Mus musculus
Database: miEAA, miRWalk GO mature

microRNAs (6):
- mmu-miR-15a-5p
- mmu-miR-324-3p
- mmu-miR-136-5p
- mmu-miR-541-5p
- mmu-miR-122-5p
- mmu-miR-34b-5p
